# CGGCUGU

Organism: Mus musculus
Source: miEAA, miRBase Seed family mature

microRNAs (1):
- mmu-miR-7677-3p
